muscle cell development
Danio rerio, ZFIN single-gene phenotypes, by affected structure or process

The process whose specific outcome is the progression of a muscle cell over time, from its formation to the mature structure. Muscle cell development does not include the steps involved in committing an unspecified cell to the muscle cell fate.

Identifier: GO:0055001
Synonyms: muscle fiber development; muscle fibre development; myofiber development; myofibre development
Parent terms: is a cell development; part of muscle cell differentiation
Child terms with annotated genes: T-tubule organization (3); striated muscle cell development (83)
Aspect: biological process

Genes whose perturbation gives this phenotype (9):
- adss1 (adenylosuccinate synthase 1): (disrupted) AB + MO1-adss1 ZDB-PUB-151028-4; (disrupted) AB + MO2-adss1 ZDB-PUB-151028-4
- cxcr4a (C-X-C motif chemokine receptor 4a): (disrupted) WT + MO2-cxcr4a ZDB-PUB-070523-28
- dnm2a (dynamin 2a): (disrupted) AB + MO1-dnm2a ZDB-PUB-121102-35
- dysf (dysferlin, limb girdle muscular dystrophy 2B (autosomal recessive)): (disrupted) AB + MO2-dysf ZDB-PUB-110907-39; (disrupted) AB + MO5-dysf ZDB-PUB-120326-2
- hspb1 (heat shock protein family B (small) member 1): (disrupted) WT + MO1-hspb1 ZDB-PUB-130124-16
- lgals2a (galectin 2a): (disrupted) WT + MO3-lgals2a ZDB-PUB-080908-3
- scube2 (signal peptide, CUB domain, EGF-like 2): (disrupted) scube2<ty97/ty97> ZDB-PUB-050125-7
- tgfbi (transforming growth factor, beta-induced): (disrupted) zf13Tg + MO1-tgfbi ZDB-PUB-090106-1; (disrupted) zf13Tg + MO1-tgfbi + MO2-tgfbi ZDB-PUB-090106-1
- unc45b (unc-45 myosin chaperone B): (disrupted) unc45b<sb60/sb60> (AB, TU) ZDB-PUB-140513-378

Further genes annotated to more specific terms (83):
- actn2b (actinin, alpha 2b)
- ambra1a (autophagy and beclin 1 regulator 1a)
- ambra1b (autophagy and beclin 1 regulator 1b)
- bmp2b (bone morphogenetic protein 2b)
- boc (BOC cell adhesion associated, oncogene regulated)
- buf
- cbfb (core-binding factor subunit beta)
- cert1a (ceramide transporter 1a)
- chrnd (cholinergic receptor nicotinic delta subunit)
- cmlc1 (cardiac myosin light chain-1)
- ctsd (cathepsin D)
- dag1 (dystroglycan 1)
- dld (deltaD)
- dmd (dystrophin)
- dpf3 (double PHD fingers 3)
- dus
- f11r.1 (F11 receptor, tandem duplicate 1)
- fapz
- flii (FLII actin remodeling protein)
- flncb (filamin C, gamma b (actin binding protein 280))
- fub
- fxr1 (FMR1 autosomal homolog 1)
- gjd6 (gap junction protein delta 6)
- gli2a (GLI family zinc finger 2a)
- gpc4 (glypican 4)
- hel
- hem
- hsp90aa1.1 (heat shock protein 90 alpha family class A member 1, tandem duplicate 1)
- hspb7 (heat shock protein family B (small) member 7)
- hspg2 (heparan sulfate proteoglycan 2)
- inpp5ka (inositol polyphosphate-5-phosphatase Ka)
- lama2 (laminin subunit alpha 2)
- lamb1a (laminin subunit beta 1a)
- lamc1 (laminin subunit gamma 1)
- lmod3 (leiomodin 3 (fetal))
- lnc.lemp (lncRNA encoded micropeptide)
- mah
- mef2aa (myocyte enhancer factor 2aa)
- mef2ca (myocyte enhancer factor 2ca)
- mylk3 (myosin light chain kinase 3)
- mymk (myomaker, myoblast fusion factor)
- myo18b (myosin XVIIIB)
- myod1 (myogenic differentiation 1)
- naca (nascent polypeptide associated complex subunit alpha)
- nfixa (nuclear factor I/Xa)
- ninj1 (ninjurin 1)
- nphs1 (NPHS1 adhesion molecule, nephrin)
- nup210 (nucleoporin 210)
- obscnb (obscurin, cytoskeletal calmodulin and titin-interacting RhoGEF b)
- orai1b (ORAI calcium release-activated calcium modulator 1b)
- popdc2 (popeye domain cAMP effector 2)
- prkn (parkin RBR E3 ubiquitin protein ligase)
- rbm24a (RNA binding motif protein 24a)
- ruz
- selenon (selenoprotein N)
- shha (sonic hedgehog signaling molecule a)
- sil1 (SIL1 nucleotide exchange factor)
- six1b (SIX homeobox 1b)
- sky
- slp
- slw
- smyd1a (SET and MYND domain containing 1a)
- smyd1b (SET and MYND domain containing 1b)
- smyd2a (SET and MYND domain containing 2a)
- sne
- tcap (titin-cap (telethonin))
- tm4sf5 (transmembrane 4 L six family member 5)
- tmod4 (tropomodulin 4 (muscle))
- tnnc1a (troponin C type 1a (slow))
- tnni2a.4 (troponin I type 2a (skeletal, fast), tandem duplicate 4)
- tnnt2c (troponin T2c, cardiac)
- ttn.1 (titin, tandem duplicate 1)
- ttn.2 (titin, tandem duplicate 2)
- tur
- unm_tb222c
- unm_te252
- unm_tg248c
- unm_tj254
- unm_tm271b
- unm_tt254b
- unm_tu254
- vangl2 (VANGL planar cell polarity protein 2)
- washc4 (WASH complex subunit 4)
